microRNA set: vesicle targeting (GO:0006903)
Species: Mus musculus
Database: miEAA, GO Annotations indirect mature

microRNAs (12):
- mmu-miR-136-5p
- mmu-miR-15a-5p
- mmu-miR-17-5p
- mmu-miR-181a-5p
- mmu-miR-205-5p
- mmu-miR-223-3p
- mmu-miR-26a-5p
- mmu-miR-297a-5p
- mmu-miR-377-3p
- mmu-miR-541-5p
- mmu-miR-677-5p
- mmu-miR-9-5p
